# glutamate receptor activity

Organism: Homo sapiens
Source: Harmonizome dataset GO Molecular Function Annotations 2023
Set type: molecular function
Association: gene-molecular function associations from curated gene annotations
Measurement: association by literature curation

Combining with glutamate and transmitting the signal from one side of the membrane to the other to initiate a change in cell activity. (Gene Ontology, GO_0008066)

Genes (17):
- GRIA4 (glutamate ionotropic receptor AMPA type subunit 4)
- GRIK3 (glutamate ionotropic receptor kainate type subunit 3)
- GRM8 (glutamate metabotropic receptor 8)
- GRM3 (glutamate metabotropic receptor 3)
- GRM2 (glutamate metabotropic receptor 2)
- GRIN3B (glutamate ionotropic receptor NMDA type subunit 3B)
- GRIN2D (glutamate ionotropic receptor NMDA type subunit 2D)
- GRID2 (glutamate ionotropic receptor delta type subunit 2)
- GRM1 (glutamate metabotropic receptor 1)
- GRM7 (glutamate metabotropic receptor 7)
- GRID1 (glutamate ionotropic receptor delta type subunit 1)
- GRIA1 (glutamate ionotropic receptor AMPA type subunit 1)
- GRM5 (glutamate metabotropic receptor 5)
- GRM4 (glutamate metabotropic receptor 4)
- GRIN3A (glutamate ionotropic receptor NMDA type subunit 3A)
- GRM6 (glutamate metabotropic receptor 6)
- GRIA2 (glutamate ionotropic receptor AMPA type subunit 2)

Link: http://amigo.geneontology.org/amigo/term/GO:0008066
